microRNA set: NONMMUG024777
Species: Mus musculus
Database: miEAA, NPInter mature

microRNAs (3):
- mmu-miR-374c-5p
- mmu-miR-429-3p
- mmu-miR-200c-3p
